microRNA set: negative regulation of protein tyrosine phosphatase activity (GO:1903614)
Species: Homo sapiens
Database: miEAA, GO Annotations indirect mature

microRNAs (76):
- hsa-miR-1236-3p
- hsa-miR-1269a
- hsa-miR-1269b
- hsa-miR-128-3p
- hsa-miR-130a-5p
- hsa-miR-181a-5p
- hsa-miR-1913
- hsa-miR-193b-5p
- hsa-miR-23a-3p
- hsa-miR-23b-3p
- hsa-miR-23c
- hsa-miR-29b-2-5p
- hsa-miR-3121-5p
- hsa-miR-3155a
- hsa-miR-3155b
- hsa-miR-3170
- hsa-miR-324-3p
- hsa-miR-329-3p
- hsa-miR-362-3p
- hsa-miR-3667-3p
- hsa-miR-3680-5p
- hsa-miR-3925-3p
- hsa-miR-3941
- hsa-miR-424-3p
- hsa-miR-4279
- hsa-miR-4438
- hsa-miR-4520-2-3p
- hsa-miR-4529-3p
- hsa-miR-4688
- hsa-miR-4690-3p
- hsa-miR-4695-5p
- hsa-miR-484
- hsa-miR-485-3p
- hsa-miR-5001-3p
- hsa-miR-5009-5p
- hsa-miR-502-3p
- hsa-miR-515-5p
- hsa-miR-5189-3p
- hsa-miR-519e-5p
- hsa-miR-539-3p
- hsa-miR-5581-3p
- hsa-miR-5681a
- hsa-miR-5685
- hsa-miR-603
- hsa-miR-6072
- hsa-miR-629-3p
- hsa-miR-6505-3p
- hsa-miR-6511a-3p
- hsa-miR-6511b-3p
- hsa-miR-665
- hsa-miR-6738-3p
- hsa-miR-6742-5p
- hsa-miR-6743-5p
- hsa-miR-6756-5p
- hsa-miR-6766-5p
- hsa-miR-6768-5p
- hsa-miR-6845-3p
- hsa-miR-6855-5p
- hsa-miR-6872-3p
- hsa-miR-6881-3p
- hsa-miR-6886-3p
- hsa-miR-6891-3p
- hsa-miR-6894-5p
- hsa-miR-7154-3p
- hsa-miR-744-5p
- hsa-miR-765
- hsa-miR-766-3p
- hsa-miR-766-5p
- hsa-miR-769-5p
- hsa-miR-7847-3p
- hsa-miR-7850-5p
- hsa-miR-8058
- hsa-miR-8485
- hsa-miR-877-3p
- hsa-miR-92a-2-5p
- hsa-miR-938
